lipid transport across blood-brain barrier
Canis lupus familiaris, Gene Ontology annotations

The directed movement of lipid molecules passing through the blood-brain barrier.

Identifier: GO:1990379
Synonyms: lipid transport across blood brain barrier
Parent terms: is a lipid transport; is a transport across blood-brain barrier
Aspect: biological process
Evidence codes: IEA electronic annotation

Genes annotated directly (2):
- CD36 (CD36 molecule): involved in, IEA
- MFSD2A (MFSD2 lysolipid transporter A, lysophospholipid): involved in, IEA
